Organism: Homo sapiens
Source: Enrichr library DisGeNET
Set type: genes associated with a disease
Resource: https://www.disgenet.org

Genes (16):
CCK, CD44, CDKN2A, CLDN4, ELF3, ERBB2, GAST, GDF15, IDH1, IDH2, MGMT, MSH2, MUC4, MUC5AC, PRKACB, PTPN3

Gene set: Biliary Tract Neoplasm
